Organism: Aspergillus nidulans FGSC A4
Source: Gene Ontology annotations
Aspect: biological process
Evidence codes: IEA electronic annotation

Genes annotated directly (1):
- swoH: involved in, IEA

GO term: UTP biosynthetic process
The chemical reactions and pathways resulting in the formation of UTP, uridine (5'-)triphosphate.
Identifier: GO:0006228
Synonyms: UTP anabolism; UTP biosynthesis; UTP formation; UTP synthesis
Parent terms: is a nucleoside triphosphate biosynthetic process; is a pyrimidine ribonucleoside triphosphate biosynthetic process; is a pyrimidine ribonucleotide biosynthetic process; is a UTP metabolic process
